Kinome_875
Homo sapiens, DSigDB

Evidence: kinase inhibitor profiling, Roche panel

Targets (6):
- ROCK1 (Rho associated coiled-coil containing protein kinase 1): Ki 3.98107 nM
- PRKACA (protein kinase cAMP-activated catalytic subunit alpha): Ki 7.94328 nM
- CDK9 (cyclin dependent kinase 9): Ki 12.5893 nM
- PRKCQ (protein kinase C theta): Ki 12.5893 nM
- CDK5 (cyclin dependent kinase 5): Ki 7.94328 nM
- CDC7 (cell division cycle 7): Ki 3.16228 nM
